# Extra-Adrenal Paraganglioma

Organism: Homo sapiens
Source: Enrichr library DisGeNET
Set type: genes associated with a disease
Resource: https://www.disgenet.org

Genes (9):
- SDHD (succinate dehydrogenase complex subunit D)
- SDS (serine dehydratase)
- EGLN1 (egl-9 family hypoxia inducible factor 1)
- SDHB (succinate dehydrogenase complex iron sulfur subunit B)
- TERT (telomerase reverse transcriptase)
- CDKN2A (cyclin dependent kinase inhibitor 2A)
- SARDH (sarcosine dehydrogenase)
- VHL (von Hippel-Lindau tumor suppressor)
- RET (ret proto-oncogene)
